Transcription factor: POU2F1 (POU class 2 homeobox 1)
Species: Homo sapiens
Database: ChEA3, GTEx co-expression library
Content: the 300 genes whose expression follows the factor's most closely across GTEx samples

Co-expressed genes (300):
KMT2A, LUC7L3, RAPGEF6, LY6G5B, LINC01772, SEPTIN7P2, EXOSC10, OGA, GATAD2B, TNRC6C, EZH1, MECP2, BCLAF3, CHD7, ZNF333, TRIM33, JMJD1C, PHIP, ZNF529, CELF1, BRAF, RICTOR, ZNF445, SKOR1, LINC00304,
RAD54L2, DOP1A, CROCCP3, ANKRD36, C20orf204, RBM33, LAS1L, CLK4, ZIC5, SFI1, ZIC2, CNPY1, ZIC3, TRIM3, DAB2IP, ZC3H6, WAC, UBAP1L, CACNA1A, C20orf203, PAN3, TFAP2E, SLC35F4, BARHL2, EN2,
UNKL, PAX6, BPTF, CRTAM, SLC24A5, MTCL2, LRCH3, ZIC4, PDE6C, TCERG1, NEUROD1, CERS5, PRRT2, NR2C1, ZNF521, STRC, MAB21L1, SEC31B, MTCL1, CEP295, ARHGEF7, CCDC175, ZNF34, POU6F1, VSX1,
PRR35, TMC2, UNCX, TIAM1, GABRA6, ALS2, MYT1, SENP5, SHF, KPNA5, ARID4A, TMEM145, TNRC6B, MORN1, ZNF337, ZFYVE28, PRKCZ-AS1, ZNF519, KCNAB3, RBM25, KCNK9, SKI, ZNF767P, TENM1, PPFIA4,
LRCH1, RASGEF1C, MIR124-1HG, NPFFR1, CBLN1, ICA1L, ARVCF, BARHL1, LINC02054, HECTD4, PHEX-AS1, KLHL3, NRIP2, GRM4, NRXN3, RELN, RUNX1T1, RNF146, ZNF461, GRIN2C, TLE2, STRCP1, CAMK4, ZNF596, ZNF441,
BICD1, TMEM178A, ZBTB18, SLC26A10P, NSD3, TLX3, MDGA1, GRIK2, ZDHHC17, XKR7, WSCD2, ZIC1, MICAL3, PKD1, C14orf119, TRIM67, OSGEP, RBFOX3, USP45, DGKE, SRRM1, POLR2L, SRRM4, CAMKK2, PER3,
PAXIP1, SETD5, SRRM3, KDM4C, SYNE1, BRICD5, ADAM22, CBLN3, YTHDC2, ZNF549, CTDSPL2, SENP7, TMEM266, SLC26A5, ZKSCAN8, FSTL5, MMP24, CIC, PLK5, ZNF382, INTS6L, RUFY2, NKTR, MEGF11, STARD4-AS1,
MAP3K12, TNFRSF25, TSC1, RGS11, CHN2, PLCG1, ZNF534, ZNF532, KCNC1, PCBP4, ETV1, USP49, VAMP4, GABRD, WDR33, MAPK8IP3, FGF17, SRSF11, RFX3, SHISA8, SYT2, CAPRIN2, CKMT1B, PRANCR, MCF2L,
CCDC82, SCN2A, TOP2B, AKAIN1, PHF2, CEP95, SPEN, TRIM9, KIAA0087, DICER1, OTX2, TTC21B, GRIPAP1, PAXIP1-DT, RNF112, LAMTOR2, PLCG1-AS1, ZNF738, C2CD5, PARP2, L1CAM, FAM13A-AS1, RAB37, PTCHD1, PHB1,
TIMM13, MICAL2, KCTD2, TRANK1, NPTX1, SF3B5, TMEM147, TTC32, FAT2, CDH7, ANGEL2, C9orf72, NRN1L, ZNF493, TOMM22, STXBP5L, DENND6A, LCN8, CARMIL3, ZP2, ARID4B, MAPK8, CPSF6, PNISR, LINC02010,
NRXN2, TAS2R14, LRRC37B, GAS7, MTF2, DAD1, CLVS2, SLC8A2, COL13A1, KCND2, SFXN3, TARBP1, SPTAN1, ENO2, MRPL52, ARPC1A, KMT2E, GARNL3, NOVA1, UHRF2, MAU2, POGZ, FGF3, ACAP3, SFSWAP,
PCDHA2, NEUROD2, PIK3C3, CENATAC, TMEM120B, NISCH, ZNF483, MRPL51, NRF1, SPR, ZNF793, RBFOX2, ANKRD6, TRPM3, TMEM132E, MUTYH, GPATCH8, ZNF439, SFPQ, PTCH1, PRCD, ARGLU1, NPEPL1, SERF2, CCNP
